# Purkinje myocyte to ventricular cardiac muscle cell communication by electrical coupling

Organism: Homo sapiens
Source: Gene Ontology annotations
Aspect: biological process
Evidence codes: NAS non-traceable author statement

The process that mediates signaling interactions between a Purkinje myocyte and a ventricular cardiac muscle cell by transfer of current between their adjacent cytoplasms via intercellular protein channels.

Genes annotated directly (1):
- GJA5 (gap junction protein alpha 5): involved in, NAS PMID:15044680

Identifier: GO:0086055
Parent terms: is a cell communication by electrical coupling involved in cardiac conduction; is a Purkinje myocyte to ventricular cardiac muscle cell communication
